THAP7 (THAP domain containing 7)
Homo sapiens, ChIP-Atlas target genes

Method: ChIP-seq peaks within 1 kb of the transcription start site, averaged over public experiments; at most 1,000 genes are listed

Genes ranked by mean peak score (798):
LEMD2, PCIF1, ATP5MF-PTCD1, ATP5MF, CCDC174, FARSA, CIAO3, FBXL18, UQCRH, LRRC41, PTMA, OXSR1, STRIP1, PRKCSH, ODAD3, TANGO6, CRK, PSMC5, FTSJ3, PSMB4, CEP350, WIPF2, CYLD, MAP1LC3B, FBXO31,
FBXO38, SETDB2, CAB39L, TSSK6, NDUFA13, SUPT5H, EED, NAPEPLD, NRF1, YBX1, AP1G1, UBE2G1, RPS27, SBNO1, PHF8, NUDT13, PLPBP, TMEM91, B9D2, PICK1, GLG1, METTL23, JMJD6, SART3, ISCU,
RAB6A, CTNNBL1, WBP1L, APPL2, ZNF668, ZNF646, C2orf42, BDP1, PIH1D1, SEC16B, CPEB4, ZSWIM9, LIG1, FAM32A, TPR, ODR4, GABPB1, EIF3L, ANKRD54, SUPT3H, MTG1, WDR74, WIZ, NXT1, PNPLA6,
IBTK, FBXL19, VPS13B, PSMB6, SHLD1, CAP1, RNF113A, NDUFA1, ZNF408, ARHGAP1, RAB5A, EFHB, BCAS3, SIRT4, RAD52, RPS6KA3, TMEM209, AP3S2, STX16, TTC17, MRPL40, HIRA, TNPO3, CFAP20, MON1B,
DNAJB4, NCK2, PRCC, WDR24, LTN1, TOR1AIP1, RBM22, EXOC7, DDAH2, SDHAF3, PPP2R2D, TRIP4, HILPDA, WARS2, DDX50, RPAIN, NUP88, ANGEL1, SMG5, NUP214, ADARB1, MRPL21, IGHMBP2, PHB2, DPP9,
TRMT2A, RANBP1, ZNF384, C12orf57, SCNM1, LYSMD1, CLPP, TOP3B, LZTR1, POLR2J3, SNAP29, PI4KA, METTL13, IBA57, PPIL2, POLDIP3, SLC25A53, POMZP3, ZNF221, MAPK7, B9D1, VARS1, MTX2, MRPL53, FIS1,
EDC4, NBPF1, EXOSC6, SCAMP3, DNAJC9, CPPED1, PRKRIP1, SLC35A2, MYLIP, POLR1D, OPLAH, LNX2, SCRIB, EIF1AD, BANF1, IKZF5, ACADSB, MED15, ZNF823, PYGO2, LOC101928120, CUL7, HNRNPUL1, FLOT2, SSX1,
TERF2, MRPS31, OPA1, CYB561D1, TMEM222, YIPF2, TIMM29, LUC7L2, THAP7, ANTKMT, ADPRS, RBBP5, STX18, SRSF7, SP2, DGCR8, BACC1, C22orf39, NOP16, HIGD2A, POFUT4, NAT10, DNAJB12, COPS7B, GAGE2C,
GAGE2B, GAGE2A, MAF1, H4C11, H4C12, MCOLN1, ERCC6L2, SERPINB9, NXF1, PDF, MAPK1, SMG7, LENG8, FBXW2, AURKAIP1, IMP4, VMA22, TVP23B, RIMBP3C, RIMBP3B, UBE3B, UBE2D3, H4C3, EIF2B3, NFYC,
TRUB2, COQ4, POLD1, RTL10, GNB1L, DDHD1, NOC4L, DDX51, RNF19B, AGO3, RINT1, PRAME, INTS15, ZNF74, SUMF2, PDAP1, BUD31, DMAP1, CRKL, ZC3H6, UFD1, CDC45, CYREN, BAG6, ZNF425,
ZNF398, UBE2L3, DYNLT2B, MTMR4, PRKN, PACRG, NDUFS7, DYNC2I2, MTLN, CYP51A1, TRMT112, PRDX5, DPY19L4, TRIAP1, ADPRHL1, RC3H2, MAN2C1, SLC35E2B, SLX9, ELOB, DONSON, NEU1, FANCI, CDK11A, USP17L5,
USP17L30, USP17L29, USP17L28, USP17L27, USP17L26, USP17L25, USP17L24, NXT2, BMS1, SDF2L1, C6orf47, LOC100287896, LIPT2, FUS, PRMT2, NELFB, TAF10, NR1H3, NOL7, ACP2, MED23, MRPL33, ATP13A1, RNPS1, ARHGAP28,
VEZF1, TMEM191B, GTF2IRD2, UBIAD1, ZNF428, THOC3, ACTB, RGL2, VPS26B, NCAPD3, LATS1, SF3A3, FAM168B, NDUFB2, MAPKAPK5, MTRFR, MRPL48, YBEY, RNF220, NME1-NME2, NME1, MCM3AP, RPS7, SNAP47, JMJD4,
BRAP, ACAD10, TARDBP, CUL9, DCPS, ZBTB45, SLC35A3, KANSL1, TMEM242, PSMD5, NDUFAF1, ESYT2, P2RX6, CFAP298-TCP10L, CFAP298, VARS2, NAA10, DCAF10, NDST2, TRIM24, RBM34, PPP6R3, CHEK1, STAM2, CCAR2,
VPS9D1, NCOA7, SP3, GPN2, ICMT, RABGEF1, HSPA9, ATP5F1E, RAB22A, FAM174C, DR1, YPEL1, PRDX3, C5orf24, TATDN3, NSL1, MDM4, SUMO3, SPATC1L, MFN2, GADD45GIP1, ZMPSTE24, TARS3, GRPEL2, SNRNP70,
LSR, HNRNPH1, WDR13, UTP3, TUBGCP3, NUF2, PPP2R1A, TSC1, GFI1B, VPS52, RPS18, FAM3C, TOMM22, TMEM41A, RPL37, MRPL4, MAP3K4, EIF2S2, AARS2, DYNLT2, ERMARD, PDHB, IPO13, PABPN1, ING4,
MRPL58, DVL2, YEATS4, RFC2, MRTO4, EMC1, CIZ1, ACSF3, TRMO, EPRS1, E4F1, RFXANK, CASC3, BORCS8, ALKBH3, VDAC2, TAOK2, ARHGEF1, ZNF721, ZNF391, UBE2V2, PIGG, RNF32, MST1, LUC7L,
POLR2J, DSTYK, CHMP2A, AK2, TEAD1, SNRPD3, IDI1, GUCD1, FAM149B1, ECD, DCAF8, NDUFS6, LIN7C, H2BC12, H2AC12, GTF2H2C, GTF2H2, ZNF274, UBE2Q1, ING5, HEXIM1, AFG3L2, SDHA, GOLPH3, CCDC127,
APTX, RACK1, MYL6, SRSF10, PPP5D1P, GTPBP3, DGCR6L, DDIT4, CZIB, CCNT1, CALM3, SEC13, RAD23A, DUS3L, CSKMT, C11orf98, TBL3, SLC25A33, MRPS18B, KCTD7, CYRIB, CCDC86, CALM1, ACOX3, WASHC2C,
VHL, NAGK, FAM53C, EEA1, CDC25C, ZNF181, SMIM12, RRP1, PRR7, MCUR1, CGGBP1, C3orf38, SKIC2, NELFE, MYCBP, JMJD8, ARFGAP3, ADIPOR1, ACBD3, ST3GAL3, PHTF1, TRRAP, SRSF9, MPHOSPH10, MCEE,
HMGN1, DYNLL1, RPS8, FUCA2, EID1, SRSF6, SDHAF2, RSRP1, NUP205, NPB, H4C2, CPSF7, ZFYVE19, UFL1, SRRT, MTIF2, MTF2, GTF2H2C_2, DNAJC17, ZC3H10, SUGT1, RCOR3, PIAS4, IER5, CLCC1,
UQCRFS1, TMEM179B, NMNAT1, LZIC, LSM11, LNPK, ANKRD36, NUDT3, MRPS33, HSPA1B, TTI2, H3C13, EIF4A3, CTCF, TMEM168, H4C15, H4C14, ERAP1, DHRS7B, CMTR1, AHCTF1, VPS26C, TSEN15, TMEM120A, SYCE2,
MRPL20, GOLGA4, FKBP9, DCP1A, CARNMT1, C19orf48P, RABIF, PIM3, NSUN4, HLCS, CSDE1, COX18, WASL, TRAPPC8, SKP1, LMTK2, ASAH2B, SNX19, SCAMP1, RPS3A, IMPDH2, SOD2, PCBD2, NCOA5, DNAJC25-GNG10,
DNAJC25, ATG101, YWHAE, CSGALNACT2, RIMOC1, UFSP2, SRCAP, REXO2, NFX1, LOC730183, GOLGA1, CDC5L, CBFA2T2, C3orf80, TRAPPC10, TIMM23, POLR3D, NR3C1, MRPS16, INTS12, GSTCD, ZNF280A, ZBTB35, ZCWPW1, TRIM39,
RPS5, RAP1GAP, NUP54, MEPCE, EIF3D, EFTUD2, COQ9, CIAPIN1, DNAAF19, C1orf174, B3GALT4, TSSC4, RALGDS, PHF1, KAT5, GLUL, EHMT1, DPH7, CTNNB1, CAPN7, ANO10, ABHD5, ZNF446, UBXN2A, NDUFS3,
KBTBD4, ITSN2, TSPAN4, FYRD1, POLR2L, LOC114841035, ILF3, FMC1-LUC7L2, FMC1, FKBP2, DNPH1, CYP4V2, CENPS-CORT, CENPS, TRNT1, RNF166, GCHFR, CTU2, CBFB, AGPS, LOC102724594, U2AF1, SETD1A, TCF25, SUDS3,
SETD4, RBM33, H2BC21, H2AC21, H2AC20, ACBD6, TIMELESS, WHR1, SH3BGRL3, P4HA1, NFE2L2, MTF1, DXO, DNAH14, ZNF696, SLC3A2, KDM7A, FBXO22, BBLN, B4GALT7, AGK, ZNF786, SSBP1, URGCP, UBE2D4,
SECISBP2, PTCD1, POLB, PKD2L2, NRAS, ICE2, DELE1, DALRD3, CPSF4, COX5B, C16orf46, PHPT1, BCAP29, ATP2B1, UGDH, TMEM50B, SDHAF1, RPL6, RNPEP, PTPN11, PAIP2, HTATIP2, FAM199X, EIF1, BIRC5,
SRA1, HSP90AB1, CDK11B, CCNC, ZNG1E, ZNG1C, ZNF770, ZNF180, UBR2, UBE2G2, PPIL4, ERICH2, EPC1, ZSCAN22, TIGD6, SLX1B, SLX1A, HMGXB3, CD320, BOLA2B, BOLA2, TXLNA, THUMPD3, PURB, MAPK1IP1L,
DCK, ARL15, ELOA, C1orf53, SLC33A1, SELENOH, RNF7, MKRN3, LRP6, SDF4, CREM, B3GALT6, AAAS, RRP1B, MRPL24, HSF2BP, GP1BB, FAM133B, RANBP2, PROSER3, UBN1, GLYR1, AGBL3, SRP68, SNAPC5,
SLC7A6OS, RIPK1, PRMT7, LRCH3, FAAP20, SZRD1, RSAD1, CFAP410, TRIM4, REEP3, PPIH, JMJD1C, GTF2IRD2B, FCSK, CRCP, RLF, METTL9, ELP6, ASCC1, ARL6IP4, ANAPC16, TTI1, RPRD1B, RAB10, TRMT61B,
TRAPPC12, UBE2K, OTULIN, MAD1L1, INTS5, HMGN2, MTHFD2, MSH4, LYPLAL1, XPC, SF3A2, PLEKHJ1, LSM3, IFNAR1, SURF6, TATDN2, DUSP12, SCAF8, PXT1, KCTD20, TMEM175, GAK, DNM1
